# proteasome accessory complex (GO:0022624)

Organism: Homo sapiens
Source: miEAA, GO Annotations indirect mature

microRNAs (185):
hsa-let-7e-5p hsa-miR-10a-5p hsa-miR-10b-5p hsa-miR-1180-3p hsa-miR-1200 hsa-miR-1207-5p hsa-miR-1229-3p hsa-miR-1233-5p hsa-miR-1236-3p hsa-miR-1250-3p hsa-miR-1253 hsa-miR-1276 hsa-miR-1285-3p hsa-miR-1286 hsa-miR-132-3p hsa-miR-133a-3p hsa-miR-1343-5p hsa-miR-141-3p hsa-miR-141-5p hsa-miR-142-3p hsa-miR-149-5p hsa-miR-150-5p hsa-miR-15a-5p hsa-miR-16-5p hsa-miR-181d-3p
hsa-miR-1827 hsa-miR-183-5p hsa-miR-186-5p hsa-miR-1909-3p hsa-miR-192-5p hsa-miR-193b-3p hsa-miR-194-3p hsa-miR-196a-5p hsa-miR-200a-3p hsa-miR-20a-5p hsa-miR-2116-3p hsa-miR-212-5p hsa-miR-215-5p hsa-miR-219a-5p hsa-miR-221-3p hsa-miR-222-3p hsa-miR-224-5p hsa-miR-23a-3p hsa-miR-23b-3p hsa-miR-24-3p hsa-miR-26b-5p hsa-miR-3074-5p hsa-miR-30c-1-3p hsa-miR-30c-2-3p hsa-miR-3117-5p
hsa-miR-3150a-3p hsa-miR-3153 hsa-miR-3161 hsa-miR-3175 hsa-miR-3184-5p hsa-miR-3187-5p hsa-miR-3189-3p hsa-miR-32-5p hsa-miR-320a-3p hsa-miR-324-3p hsa-miR-324-5p hsa-miR-331-3p hsa-miR-342-5p hsa-miR-346 hsa-miR-361-5p hsa-miR-3613-3p hsa-miR-3663-5p hsa-miR-371a-5p hsa-miR-371b-5p hsa-miR-372-5p hsa-miR-373-5p hsa-miR-378a-5p hsa-miR-3929 hsa-miR-423-3p hsa-miR-423-5p
hsa-miR-425-5p hsa-miR-4254 hsa-miR-4281 hsa-miR-4284 hsa-miR-4292 hsa-miR-4308 hsa-miR-4423-5p hsa-miR-4433b-3p hsa-miR-4434 hsa-miR-4476 hsa-miR-4478 hsa-miR-4481 hsa-miR-449b-3p hsa-miR-4505 hsa-miR-4510 hsa-miR-4516 hsa-miR-4537 hsa-miR-4649-3p hsa-miR-4667-5p hsa-miR-4668-5p hsa-miR-4688 hsa-miR-4700-5p hsa-miR-4713-5p hsa-miR-4716-3p hsa-miR-4722-5p
hsa-miR-4728-5p hsa-miR-4731-5p hsa-miR-4745-5p hsa-miR-4763-3p hsa-miR-4768-3p hsa-miR-484 hsa-miR-485-5p hsa-miR-5189-5p hsa-miR-532-3p hsa-miR-539-5p hsa-miR-5690 hsa-miR-5693 hsa-miR-5703 hsa-miR-5787 hsa-miR-580-3p hsa-miR-599 hsa-miR-605-3p hsa-miR-612 hsa-miR-6127 hsa-miR-6129 hsa-miR-6130 hsa-miR-6131 hsa-miR-6133 hsa-miR-615-3p hsa-miR-616-5p
hsa-miR-625-5p hsa-miR-6499-3p hsa-miR-6501-5p hsa-miR-6515-5p hsa-miR-665 hsa-miR-670-3p hsa-miR-6721-5p hsa-miR-6722-3p hsa-miR-6731-5p hsa-miR-6733-5p hsa-miR-6739-5p hsa-miR-6743-5p hsa-miR-6746-5p hsa-miR-6760-5p hsa-miR-6763-5p hsa-miR-6771-5p hsa-miR-6778-5p hsa-miR-6788-5p hsa-miR-6791-5p hsa-miR-6794-5p hsa-miR-6801-3p hsa-miR-6808-5p hsa-miR-6810-3p hsa-miR-6811-3p hsa-miR-6814-5p
hsa-miR-6825-5p hsa-miR-6843-3p hsa-miR-6848-3p hsa-miR-6859-3p hsa-miR-6860 hsa-miR-6873-5p hsa-miR-6876-5p hsa-miR-6878-5p hsa-miR-6884-5p hsa-miR-6888-5p hsa-miR-6893-5p hsa-miR-7106-5p hsa-miR-7152-5p hsa-miR-7160-5p hsa-miR-744-3p hsa-miR-744-5p hsa-miR-760 hsa-miR-765 hsa-miR-766-5p hsa-miR-769-5p hsa-miR-7977 hsa-miR-8057 hsa-miR-8085 hsa-miR-8089 hsa-miR-873-5p
hsa-miR-877-3p hsa-miR-877-5p hsa-miR-92a-3p hsa-miR-92b-3p hsa-miR-93-3p hsa-miR-93-5p hsa-miR-939-3p hsa-miR-939-5p hsa-miR-940 hsa-miR-98-5p
